Organism: Homo sapiens
Source: Harmonizome dataset GO Biological Process Annotations 2023
Set type: biological process
Association: gene-biological process associations from curated gene annotations
Measurement: association by literature curation

Genes (50):
BECN1, ATG3, OGT, ATG2A, MARK2, ATG9A, SQSTM1, ATG9B, ARFIP2, LRBA, BNIP3, MAP1LC3A, FBXO7, ATG5, MAP1LC3B2, CTSK, ATG12, RB1CC1, GABARAPL3, SPATA18, TAFAZZIN, WDR45, FIS1, AMBRA1, WIPI1,
CISD2, WDR45B, FUNDC1, PHB2, GABARAP, GABARAPL1, MAP1LC3B, SNX7, ATG2B, ATG4B, SPATA33, FBXL4, ATG13, FUNDC2, WIPI2, PRKN, GABARAPL2, SNX33, MAP1LC3C, ATG14, PINK1, ATG7, USP30, RIMOC1, ATG4D

Gene list: autophagy of mitochondrion
The autophagic process in which mitochondria are delivered to the vacuole and degraded in response to changing cellular conditions. (Gene Ontology, GO_0000422)
Link: http://amigo.geneontology.org/amigo/term/GO_0000422
